positive regulation of hydrogen peroxide biosynthetic process
Homo sapiens, Gene Ontology annotations

Any process that increases the rate, frequency or extent of hydrogen peroxide biosynthesis. The chemical reactions and pathways resulting in the formation of hydrogen peroxide (H2O2), a potentially harmful byproduct of aerobic cellular respiration which can cause damage to DNA.

Identifier: GO:0010729
Synonyms: positive regulation of hydrogen peroxide biosynthesis
Parent terms: is a regulation of hydrogen peroxide biosynthetic process; is a positive regulation of reactive oxygen species biosynthetic process
Regulates: positively regulates hydrogen peroxide biosynthetic process
Aspect: biological process
Evidence codes: IDA direct assay; IEA electronic annotation; IMP mutant phenotype

Genes annotated directly (4):
- DUOXA1 (dual oxidase maturation factor 1): involved in, IMP (has input DUOX1) PMID:22814254
- DUOXA2 (dual oxidase maturation factor 2): involved in, IDA (has input DUOX2) PMID:16651268; IMP (has input DUOX2) PMID:22814254
- SOD2 (superoxide dismutase 2): involved in, IEA
- ZNF205 (zinc finger protein 205): involved in, IMP PMID:22306510
